Organism: Homo sapiens
Source: Enrichr library DisGeNET
Set type: genes associated with a disease
Resource: https://www.disgenet.org

Genes (9):
HAVCR2, IFNG, IL10, IL5, MAPKAP1, MIR223, MIR454, TGFB1, THBS1

Gene list: Schistosomiasis japonica
